# Dysarthria (part 2 of 2)

Organism: Homo sapiens
Source: Human Phenotype Ontology gene annotations

Dysarthric speech is a general description referring to a neurological speech disorder characterized by poor articulation. Depending on the involved neurological structures, dysarthria may be further classified as spastic, flaccid, ataxic, hyperkinetic and hypokinetic, or mixed.

Genes with this phenotype in their diseases, continued:
- NDUFS7: mitochondrial complex I deficiency, nuclear type 3 (OMIM:618224, 1/2)
- NDUFS8: mitochondrial complex I deficiency, nuclear type 2 (OMIM:618222, 1/1)
- NEB: nemaline myopathy 2 (OMIM:256030, 2/7)
- NEFH: Amyotrophic lateral sclerosis (ORPHA:803, frequent); amyotrophic lateral sclerosis type 1 (OMIM:105400)
- NEFL (neurofilament light chain): Charcot-Marie-Tooth disease type 1F (ORPHA:101085, occasional)
- NEK1: amyotrophic lateral sclerosis, susceptibility to, 24 (OMIM:617892, 2/3); Amyotrophic lateral sclerosis (ORPHA:803, frequent)
- NF2: Full NF2-related schwannomatosis (ORPHA:637, occasional)
- NFASC: neurodevelopmental disorder with central and peripheral motor dysfunction (OMIM:618356)
- NHLRC1: Lafora disease (ORPHA:501, frequent)
- NIT1: brain small vessel disease 4 (OMIM:621313, 5/6)
- NKX2-1: brain-lung-thyroid syndrome (OMIM:610978, 2/2); Brain-lung-thyroid syndrome (ORPHA:209905, occasional); hereditary progressive chorea without dementia (OMIM:118700, occasional)
- NKX6-2: spastic ataxia 8, autosomal recessive, with hypomyelinating leukodystrophy (OMIM:617560, 3/7); NKX6-2-related autosomal recessive hypomyelinating leukodystrophy (ORPHA:527497, frequent)
- NOP56: spinocerebellar ataxia type 36 (OMIM:614153, 53/58); Spinocerebellar ataxia type 36 (ORPHA:276198, very frequent)
- NOTCH2NLC (notch 2 N-terminal like C): neuronal intranuclear inclusion disease (OMIM:603472, 2/57); oculopharyngodistal myopathy 3 (OMIM:619473, 7/7); Neuronal intranuclear inclusion disease (ORPHA:2289, very frequent)
- NOTCH3: CADASIL (ORPHA:136, occasional); autosomal recessive cerebral arteriopathy with subcortical infarcts and leukoencephalopathy 1 (OMIM:621295, 4/13)
- NPAT: Familial colorectal cancer Type X (ORPHA:440437, occasional)
- NPC1: Niemann-Pick disease, type C1 (OMIM:257220)
- NPC2: Niemann-Pick disease, type C2 (OMIM:607625)
- NPPA (natriuretic peptide A): Isolated atrial standstill (ORPHA:1344, occasional)
- NR4A2: late-onset Parkinson disease (OMIM:168600)
- NRAS: Langerhans cell histiocytosis (ORPHA:389, occasional); Noonan syndrome (ORPHA:648, very frequent)
- NSUN2: intellectual developmental disorder, autosomal recessive 5 (OMIM:611091)
- NT5C2: hereditary spastic paraplegia 45 (OMIM:613162, 2/2)
- NUBPL: mitochondrial complex I deficiency, nuclear type 21 (OMIM:618242)
- NUP54: dystonia 37, early-onset, with striatal lesions (OMIM:620427, 3/3); Familial infantile bilateral striatal necrosis (ORPHA:225154, frequent)
- NUP62 (nucleoporin 62): Familial infantile bilateral striatal necrosis (ORPHA:225154, frequent)
- NUS1: intellectual developmental disorder, autosomal dominant 55, with seizures (OMIM:617831, 1/3)
- NUTM2B-AS1: Oculopharyngeal Myopathy with Leukoencephalopathy 1 (OMIM:618637, 6/6)
- OPA1: Behr syndrome (OMIM:210000, 1/4)
- OPA3: 3-methylglutaconic aciduria type 3 (OMIM:258501); 3-methylglutaconic aciduria type 3 (ORPHA:67047, frequent)
- OPTN: amyotrophic lateral sclerosis type 12 (OMIM:613435, 5/8); Amyotrophic lateral sclerosis (ORPHA:803, frequent)
- P4HA2: Giant cell arteritis (ORPHA:397, occasional)
- PABPN1: oculopharyngeal muscular dystrophy 1 (OMIM:164300)
- PACS1: Schuurs-Hoeijmakers syndrome (ORPHA:329224, occasional)
- PANK2: pantothenate kinase-associated neurodegeneration (OMIM:234200, 65/66); Atypical pantothenate kinase-associated neurodegeneration (ORPHA:216873, frequent); Classic pantothenate kinase-associated neurodegeneration (ORPHA:216866, frequent)
- PCGF2: turnpenny-fry syndrome (OMIM:618371)
- PCNA: ataxia-telangiectasia-like disorder 2 (OMIM:615919)
- PDE10A: Infantile-onset generalized dyskinesia with orofacial involvement (ORPHA:494526, frequent); infantile-onset generalized dyskinesia with orofacial involvement (OMIM:616921)
- PDE8B: Autosomal dominant striatal neurodegeneration (ORPHA:228169, very frequent); autosomal dominant striatal neurodegeneration type 1 (OMIM:609161, 1/1)
- PDGFB: basal ganglia calcification, idiopathic, 5 (OMIM:615483, 1/31); basal ganglia calcification, idiopathic, 1 (OMIM:213600, 1/8)
- PDGFRB: basal ganglia calcification, idiopathic, 1 (OMIM:213600, 1/8)
- PDYN (prodynorphin): Spinocerebellar ataxia type 23 (ORPHA:101108, frequent); spinocerebellar ataxia type 23 (OMIM:610245, 7/9)
- PEX10: Autosomal recessive ataxia due to PEX10 deficiency (ORPHA:247815, frequent); peroxisome biogenesis disorder 6B (OMIM:614871, 2/3)
- PEX12: peroxisome biogenesis disorder type 3B (OMIM:266510, 1/1)
- PEX16: peroxisome biogenesis disorder 8B (OMIM:614877, 3/4)
- PEX2: peroxisome biogenesis disorder 5B (OMIM:614867)
- PFN1 (profilin 1): amyotrophic lateral sclerosis type 18 (OMIM:614808); Amyotrophic lateral sclerosis (ORPHA:803, frequent)
- PGM3: PGM3-CDG (ORPHA:443811, occasional); immunodeficiency 23 (OMIM:615816, 4/8)
- PI4KA: Bilateral perisylvian polymicrogyria (ORPHA:98889, occasional)
- PIEZO2: arthrogryposis, distal, with impaired proprioception and touch (OMIM:617146, 7/7)
- PIK3CA: Lynch syndrome (ORPHA:144, occasional)
- PIK3R5: ataxia with oculomotor apraxia type 3 (OMIM:615217, 4/4)
- PLA2G6: PLA2G6-related neurodegeneration, adult-onset (ORPHA:199351, frequent); neurodegeneration with brain iron accumulation 2B (OMIM:610217); autosomal recessive Parkinson disease 14 (OMIM:612953, 1/2); 1 more
- PLD3: spinocerebellar ataxia 46 (OMIM:617770)
- PLEKHG4: Spinocerebellar ataxia type 4 (ORPHA:98765, frequent)
- PLP1: Spastic paraplegia type 2 (ORPHA:99015, occasional); Pelizaeus-Merzbacher spectrum disorder (OMIM:312080, 6/11); hereditary spastic paraplegia 2 (OMIM:312920); 1 more
- PMM2: PMM2-congenital disorder of glycosylation (OMIM:212065, 1/3)
- PMPCA: autosomal recessive spinocerebellar ataxia 2 (OMIM:213200, 17/17); Autosomal recessive cerebelloparenchymal disorder type 3 (ORPHA:1170, very frequent)
- PMS1: Lynch syndrome (ORPHA:144, occasional)
- PMS2: Lynch syndrome (ORPHA:144, occasional)
- PNKD: paroxysmal nonkinesigenic dyskinesia 1 (OMIM:118800)
- PNKP: Ataxia-oculomotor apraxia type 4 (ORPHA:459033, occasional)
- PNPLA6: Oliver-McFarlane syndrome (OMIM:275400, 1/1)
- PNPLA8: mitochondrial myopathy-lactic acidosis-deafness syndrome (OMIM:251950, 1/1)
- PNPT1: spinocerebellar ataxia type 25 (OMIM:608703)
- POLD1: Familial colorectal cancer Type X (ORPHA:440437, occasional)
- POLE: Familial colorectal cancer Type X (ORPHA:440437, occasional)
- POLG: Autosomal dominant progressive external ophthalmoplegia (ORPHA:254892, occasional); progressive external ophthalmoplegia with mitochondrial DNA deletions, autosomal recessive 1 (OMIM:258450, 1/1); Spinocerebellar ataxia with epilepsy (ORPHA:254881, frequent); 4 more
- POLG2: Autosomal dominant progressive external ophthalmoplegia (ORPHA:254892, occasional)
- POLR3A: leukodystrophy, hypomyelinating, 7, with or without oligodontia and/or hypogonadotropic hypogonadism (OMIM:607694)
- POLR3B: leukodystrophy, hypomyelinating, 8, with or without oligodontia and/or hypogonadotropic hypogonadism (OMIM:614381, 11/11); leukodystrophy, hypomyelinating, 7, with or without oligodontia and/or hypogonadotropic hypogonadism (OMIM:607694); Charcot-Marie-Tooth disease, demyelinating, IIA 1I (OMIM:619742, 5/6)
- POLR3GL: short stature, oligodontia, dysmorphic facies, and motor delay (OMIM:619234, 1/3)
- POU4F1: Non-progressive cerebellar ataxia with intellectual disability (ORPHA:314647, frequent); ataxia, intention tremor, and hypotonia syndrome, childhood-onset (OMIM:619352, 1/4)
- PPFIA3: PPFIA3-related neurodevelopmental disorder (OMIM:621122, 3/6)
- PPP1R15B: microcephaly, short stature, and impaired glucose metabolism 2 (OMIM:616817)
- PPP1R21: neurodevelopmental disorder with hypotonia, facial dysmorphism, and brain abnormalities (OMIM:619383, 2/6)
- PPP2R2B: spinocerebellar ataxia type 12 (OMIM:604326)
- PRDM8: PRDM8-related progressive myoclonus epilepsy (ORPHA:324290, frequent); early-onset Lafora body disease (OMIM:616640)
- PRDX3: spinocerebellar ataxia, autosomal recessive 32 (OMIM:619862, 5/5)
- PRICKLE1: Progressive myoclonic epilepsy type 1 (ORPHA:308, frequent); epilepsy, progressive myoclonic, 1B (OMIM:612437)
- PRKCG: Spinocerebellar ataxia type 14 (ORPHA:98763, occasional); spinocerebellar ataxia type 14 (OMIM:605361)
- PRKRA (protein activator of interferon induced protein kinase EIF2AK2): Dystonia 16 (ORPHA:210571, frequent); dystonia 16 (OMIM:612067)
- PRNP: Huntington disease-like 1 (OMIM:603218); Gerstmann-Straussler-Scheinker syndrome (ORPHA:356, frequent); Huntington disease-like 1 (ORPHA:157941, frequent); 3 more
- PROK2: Kallmann syndrome (ORPHA:478, occasional)
- PROKR2: Kallmann syndrome (ORPHA:478, occasional)
- PRPH: Amyotrophic lateral sclerosis (ORPHA:803, frequent); amyotrophic lateral sclerosis type 1 (OMIM:105400)
- PRPS1: X-linked Charcot-Marie-Tooth disease type 5 (ORPHA:99014, occasional)
- PRRT2: Familial or sporadic hemiplegic migraine (ORPHA:569, frequent)
- PSAP: Metachromatic leukodystrophy, adult form (ORPHA:309271, frequent); Metachromatic leukodystrophy, juvenile form (ORPHA:309263, frequent); Metachromatic leukodystrophy, late infantile form (ORPHA:309256, frequent); 1 more
- PSEN1: Alzheimer disease 3 (OMIM:607822)
- PTPN11: Noonan syndrome (ORPHA:648, very frequent)
- PTPN22: Giant cell arteritis (ORPHA:397, occasional)
- PTRHD1: neurodevelopmental disorder with early-onset parkinsonism and behavioral abnormalities (OMIM:620747, 4/4)
- PUS3: Severe growth deficiency-strabismus-extensive dermal melanocytosis-intellectual disability syndrome (ORPHA:488627, occasional)
- RAB39B: early-onset parkinsonism-intellectual disability syndrome (OMIM:311510)
- RAB3A: Spinocerebellar ataxia 52 (OMIM:621535, 16/22)
- RAF1: Noonan syndrome (ORPHA:648, very frequent)
- RAI1: 17p11.2 microduplication syndrome (ORPHA:1713, very frequent)
- RANBP2: Familial acute necrotizing encephalopathy (ORPHA:88619, frequent)
- RARS1: leukodystrophy, hypomyelinating, 9 (OMIM:616140, 1/4); RARS-related autosomal recessive hypomyelinating leukodystrophy (ORPHA:438114, frequent)
- RASA2: Noonan syndrome (ORPHA:648, very frequent)
- REEP1: Autosomal dominant spastic paraplegia type 31 (ORPHA:101011, occasional); hereditary spastic paraplegia 31 (OMIM:610250)
- REL: 2p15p16.1 microdeletion syndrome (ORPHA:261349, occasional)
- REPS1: neurodegeneration with brain iron accumulation 7 (OMIM:617916, 1/2)
- RERE: neurodevelopmental disorder with or without anomalies of the brain, eye, or heart (OMIM:616975, 1/10)
- RFC1: Cerebellar ataxia with neuropathy and bilateral vestibular areflexia syndrome (ORPHA:504476, frequent); cerebellar ataxia with neuropathy and bilateral vestibular areflexia syndrome (OMIM:614575, 37/40)
- RFC2 (replication factor C subunit 2): Williams syndrome (ORPHA:904, occasional)
- RFC4: Morimoto-Ryu-Malicdan neuromuscular syndrome (OMIM:621010, 5/5)
- RFX5: Immunodeficiency by defective expression of MHC class II (ORPHA:572, very rare)
- RFXANK: Immunodeficiency by defective expression of MHC class II (ORPHA:572, very rare)
- RFXAP: Immunodeficiency by defective expression of MHC class II (ORPHA:572, very rare)
- RHOBTB2: Alternating hemiplegia of childhood (ORPHA:2131, occasional)
- RILPL1: oculopharyngodistal myopathy 4 (OMIM:619790, 9/10)
- RIT1: Noonan syndrome (ORPHA:648, very frequent)
- RNASEH1: Adult-onset chronic progressive external ophthalmoplegia with mitochondrial myopathy (ORPHA:329336, frequent); progressive external ophthalmoplegia with mitochondrial DNA deletions, autosomal recessive 2 (OMIM:616479, 1/4)
- RNF113A: Trichothiodystrophy (ORPHA:33364, occasional)
- RNF170: spastic paraplegia 85, autosomal recessive (OMIM:619686, 6/9); autosomal dominant sensory ataxia 1 (OMIM:608984, 1/2)
- RNF216 (ring finger protein 216): cerebellar ataxia-hypogonadism syndrome (OMIM:212840, 6/12)
- RNF220: leukodystrophy, hypomyelinating, 23, with ataxia, deafness, liver dysfunction, and dilated cardiomyopathy (OMIM:619688, 9/9)
- RNU12: autosomal recessive spinocerebellar ataxia 33 (OMIM:620208, 5/6); Congenital cerebellar ataxia due to RNU12 mutation (ORPHA:512260, frequent)
- RPIA: ribose-5-P isomerase deficiency (OMIM:608611)
- RPS20 (ribosomal protein S20): Familial colorectal cancer Type X (ORPHA:440437, occasional)
- RRAS: Noonan syndrome (ORPHA:648, very frequent)
- RRAS2: Noonan syndrome (ORPHA:648, very frequent)
- RRM2B (ribonucleotide reductase regulatory TP53 inducible subunit M2B): progressive external ophthalmoplegia with mitochondrial DNA deletions, autosomal dominant 5 (OMIM:613077); Autosomal dominant progressive external ophthalmoplegia (ORPHA:254892, occasional); Adult-onset chronic progressive external ophthalmoplegia with mitochondrial myopathy (ORPHA:329336, frequent)
- RRP12: Idiopathic Basal Ganglia Calcification 11 (OMIM:621452, 1/1)
- RTTN: Microcephalic cortical malformations-short stature due to RTTN deficiency (ORPHA:468631, occasional); microcephalic primordial dwarfism due to RTTN deficiency (OMIM:614833, 2/4)
- RUBCN: Autosomal recessive cerebellar ataxia-epilepsy-intellectual disability syndrome due to RUBCN deficiency (ORPHA:404499, very frequent); autosomal recessive spinocerebellar ataxia 15 (OMIM:615705, 2/2)
- RYR1: Autosomal recessive centronuclear myopathy (ORPHA:169186, occasional)
- SACS: Charlevoix-Saguenay spastic ataxia (OMIM:270550, 14/18); Autosomal recessive spastic ataxia of Charlevoix-Saguenay (ORPHA:98, frequent)
- SAMD9L: ataxia-pancytopenia syndrome (OMIM:159550); spinocerebellar ataxia 49 (OMIM:619806, 5/9)
- SATB1: developmental delay with dysmorphic facies and dental anomalies (OMIM:619228, 6/20); KOHLSCHUTTER-TONZ SYNDROME-LIKE (OMIM:619229, 5/8)
- SCARB2: action myoclonus-renal failure syndrome (OMIM:254900); Progressive myoclonic epilepsy type 1 (ORPHA:308, frequent)
- SCN1A: Familial or sporadic hemiplegic migraine (ORPHA:569, frequent)
- SCN2A: Alternating hemiplegia of childhood (ORPHA:2131, occasional)
- SCN5A: Isolated atrial standstill (ORPHA:1344, occasional)
- SCN8A: Myoclonic epilepsy of infancy (ORPHA:86909, occasional); cognitive impairment with or without cerebellar ataxia (OMIM:614306, 1/1)
- SCO2: Autosomal recessive axonal Charcot-Marie-Tooth disease due to copper metabolism defect (ORPHA:521411, frequent); cardioencephalomyopathy, fatal infantile, due to cytochrome c oxidase deficiency 1 (OMIM:604377, 1/1)
- SELENOI: spastic paraplegia 81, autosomal recessive (OMIM:618768, 2/4)
- SEMA3A: Kallmann syndrome (ORPHA:478, occasional)
- SEMA4A: Familial colorectal cancer Type X (ORPHA:440437, occasional)
- SERPINI1: familial encephalopathy with neuroserpin inclusion bodies (OMIM:604218)
- SETX: spinocerebellar ataxia, autosomal recessive, with axonal neuropathy 2 (OMIM:606002, 10/10)
- SH3TC2 (SH3 domain and tetratricopeptide repeats 2): Charcot-Marie-Tooth disease type 4C (ORPHA:99949, occasional)
- SIL1: Marinesco-Sjögren syndrome (ORPHA:559, very frequent); Marinesco-Sjogren syndrome (OMIM:248800)
- SKOR2: Valence-Farazi cerebellar ataxia syndrome (OMIM:621386, 2/9)
- SLC13A3: leukoencephalopathy, acute reversible, with increased urinary alpha-ketoglutarate (OMIM:618384, 2/2)
- SLC16A2: Allan-Herndon-Dudley syndrome (OMIM:300523)
- SLC17A5: Salla disease (OMIM:604369)
- SLC18A2: brain dopamine-serotonin vesicular transport disease (OMIM:618049, 1/1); Brain dopamine-serotonin vesicular transport disease (ORPHA:352649, very frequent)
- SLC19A3: biotin-responsive basal ganglia disease (OMIM:607483, 8/10); Infantile spasms-psychomotor retardation-progressive brain atrophy-basal ganglia disease syndrome (ORPHA:263410, frequent)
- SLC1A3: Alternating hemiplegia of childhood (ORPHA:2131, occasional); episodic ataxia type 6 (OMIM:612656)
- SLC20A2: basal ganglia calcification, idiopathic, 1 (OMIM:213600, 1/8)
- SLC25A4: Autosomal dominant progressive external ophthalmoplegia (ORPHA:254892, occasional)
- SLC25A42: metabolic crises, recurrent, with variable encephalomyopathic features and neurologic regression (OMIM:618416, 1/1)
- SLC2A1: dystonia 9 (OMIM:601042); Alternating hemiplegia of childhood (ORPHA:2131, occasional); Classic glucose transporter type 1 deficiency syndrome (ORPHA:71277, frequent); 2 more
- SLC30A10: cirrhosis - dystonia - polycythemia - hypermanganesemia syndrome (OMIM:613280); Cirrhosis-dystonia-polycythemia-hypermanganesemia syndrome (ORPHA:309854, frequent)
- SLC35A1 (solute carrier family 35 member A1): SLC35A1-congenital disorder of glycosylation (OMIM:603585)
- SLC44A1: neurodegeneration, childhood-onset, with ataxia, tremor, optic atrophy, and cognitive decline (OMIM:618868, 4/5)
- SLC7A6OS: epilepsy, progressive myoclonic, 12 (OMIM:619191, 4/6)
- SLC9A1: Lichtenstein-Knorr syndrome (OMIM:616291)
- SMARCAL1: Schimke immuno-osseous dysplasia (ORPHA:1830, occasional)
- SMS (spermine synthase): intellectual developmental disorder, X-linked, syndromic, Snyder-Robinson type (OMIM:309583)
- SNAP25: congenital myasthenic syndrome 18 (OMIM:616330, 1/1)
- SNAPC4: neurodevelopmental disorder with motor regression, progressive spastic paraplegia, and oromotor dysfunction (OMIM:620515, 8/10)
- SNCA: autosomal dominant Parkinson disease 1 (OMIM:168601)
- SNCAIP: late-onset Parkinson disease (OMIM:168600)
- SNORD118: Leukoencephalopathy with calcifications and cysts (ORPHA:542310, occasional); leukoencephalopathy with calcifications and cysts (OMIM:614561)
- SOD1: Amyotrophic lateral sclerosis (ORPHA:803, frequent); amyotrophic lateral sclerosis type 1 (OMIM:105400)
- SOS1: Noonan syndrome (ORPHA:648, very frequent)
- SOS2: Noonan syndrome (ORPHA:648, very frequent)
- SOX10: Kallmann syndrome (ORPHA:478, occasional)
- SPART: Autosomal recessive spastic paraplegia type 20 (ORPHA:101000, frequent); Troyer syndrome (OMIM:275900, 2/2)
- SPAST: Autosomal dominant spastic paraplegia type 4 (ORPHA:100985, occasional)
- SPEG: Autosomal recessive centronuclear myopathy (ORPHA:169186, occasional)
- SPG11: hereditary spastic paraplegia 11 (OMIM:604360, 12/22); Autosomal recessive spastic paraplegia type 11 (ORPHA:2822, frequent); amyotrophic lateral sclerosis type 5 (OMIM:602099)
- SPG21: mast syndrome (OMIM:248900, 14/14)
- SPG7: Spastic paraplegia type 7 (ORPHA:99013, occasional); hereditary spastic paraplegia 7 (OMIM:607259, 3/3)
- SPR: dopa-responsive dystonia due to sepiapterin reductase deficiency (OMIM:612716)
- SPRED2: Noonan syndrome (ORPHA:648, very frequent)
- SPRY4: Kallmann syndrome (ORPHA:478, occasional)
- SPTAN1: spastic paraplegia 91, autosomal dominant, with or without cerebellar ataxia (OMIM:620538, 1/22)
- SPTBN2: spinocerebellar ataxia type 5 (OMIM:600224, 1/1); Spectrin-associated autosomal recessive cerebellar ataxia (ORPHA:352403, frequent)
- SQSTM1: Frontotemporal dementia with motor neuron disease (ORPHA:275872, frequent); Amyotrophic lateral sclerosis (ORPHA:803, frequent); neurodegeneration with ataxia, dystonia, and gaze palsy, childhood-onset (OMIM:617145, 20/20); 1 more
- SRCAP: Floating-Harbor syndrome (ORPHA:2044, occasional)
- SRPX2: Rolandic epilepsy-speech dyspraxia syndrome (ORPHA:163721, occasional); Bilateral perisylvian polymicrogyria (ORPHA:98889, occasional)
- STAC3: Native American myopathy (ORPHA:168572, occasional)
- STUB1: Autosomal recessive cerebellar ataxia due to STUB1 deficiency (ORPHA:412057, very frequent); spinocerebellar ataxia 48 (OMIM:618093, 14/17); autosomal recessive spinocerebellar ataxia 16 (OMIM:615768, 6/6)
- STX1A: Williams syndrome (ORPHA:904, occasional)
- SUFU: Joubert syndrome 32 (OMIM:617757)
- SYNE1: Autosomal recessive ataxia, Beauce type (ORPHA:88644, occasional); autosomal recessive ataxia, Beauce type (OMIM:610743, 53/53)
- SYNJ1: early-onset Parkinson disease 20 (OMIM:615530, 2/2)
- SYT14: Autosomal recessive cerebellar ataxia-psychomotor delay syndrome (ORPHA:284271, very frequent); autosomal recessive spinocerebellar ataxia 11 (OMIM:614229, 2/2)
- SYT2: myasthenic syndrome, congenital, 7B, presynaptic, autosomal recessive (OMIM:619461, 1/7)
- TACO1: mitochondrial complex IV deficiency, nuclear type 8 (OMIM:619052, 2/5)
- TACR3: Kallmann syndrome (ORPHA:478, occasional)
- TAF15: Amyotrophic lateral sclerosis (ORPHA:803, frequent)
- TANGO2: recurrent metabolic encephalomyopathic crises-rhabdomyolysis-cardiac arrhythmia-intellectual disability syndrome (OMIM:616878, 2/2)
- TARDBP: Frontotemporal dementia with motor neuron disease (ORPHA:275872, frequent); Amyotrophic lateral sclerosis (ORPHA:803, frequent); amyotrophic lateral sclerosis type 10 (OMIM:612069)
- TARS1: Trichothiodystrophy (ORPHA:33364, occasional)
- TBC1D23: pontocerebellar hypoplasia, type 11 (OMIM:617695)
- TBC1D24: Rolandic epilepsy-paroxysmal exercise-induced dystonia-writer's cramp syndrome (OMIM:608105, 2/6); Myoclonic epilepsy of infancy (ORPHA:86909, occasional); familial infantile myoclonic epilepsy (OMIM:605021, 3/4)
- TBCE: encephalopathy, progressive, with amyotrophy and optic atrophy (OMIM:617207, 4/6); Early-onset progressive encephalopathy-spastic ataxia-distal spinal muscular atrophy syndrome (ORPHA:496756, frequent)
- TBK1: Frontotemporal dementia with motor neuron disease (ORPHA:275872, frequent); Amyotrophic lateral sclerosis (ORPHA:803, frequent); frontotemporal dementia and/or amyotrophic lateral sclerosis 4 (OMIM:616439)
- TBL2: Williams syndrome (ORPHA:904, occasional)
- TBP: late-onset Parkinson disease (OMIM:168600); spinocerebellar ataxia type 17 (OMIM:607136)
- TDP1: spinocerebellar ataxia, autosomal recessive, with axonal neuropathy 1 (OMIM:607250, 3/3)
- TECPR2 (tectonin beta-propeller repeat containing 2): hereditary spastic paraplegia 49 (OMIM:615031); Hereditary sensory and autonomic neuropathy due to TECPR2 mutation (ORPHA:320385, frequent)
- TGFBR2: Lynch syndrome (ORPHA:144, occasional)
- TGM6 (transglutaminase 6): spinocerebellar ataxia type 35 (OMIM:613908, 10/11); Spinocerebellar ataxia type 35 (ORPHA:276193, frequent)
- THAP1: torsion dystonia 6 (OMIM:602629); Primary dystonia, DYT6 type (ORPHA:98806, frequent)
- THAP11: Spinocerebellar Ataxia 51 (OMIM:620947, 5/5)
- THG1L: spinocerebellar ataxia, autosomal recessive 28 (OMIM:618800, 5/5)
- THPO: Familial thrombocytosis (ORPHA:71493, occasional)
- TIMM8A: deafness dystonia syndrome (OMIM:304700)
- TK2: autosomal recessive progressive external ophthalmoplegia with mitochondrial DNA deletions 3 (OMIM:617069, 1/2)
- TMEM106B (transmembrane protein 106B): leukodystrophy, hypomyelinating, 16 (OMIM:617964, 1/4)
- TMEM163: leukodystrophy, hypomyelinating, 25 (OMIM:620243, 1/4)
- TMEM240: Spinocerebellar ataxia type 21 (ORPHA:98773, frequent); spinocerebellar ataxia type 21 (OMIM:607454, 2/5)
- TMEM270: Williams syndrome (ORPHA:904, occasional)
- TMEM63B: developmental and epileptic encephalopathy 118 (OMIM:621250, 1/1)
- TNR: neurodevelopmental disorder, nonprogressive, with spasticity and transient opisthotonus (OMIM:619653, 1/1)
- TOP3A: progressive external ophthalmoplegia with mitochondrial DNA deletions, autosomal recessive 5 (OMIM:618098, 1/1)
- TOR1A: early-onset generalized limb-onset dystonia (OMIM:128100, 1/1)
- TPK1: childhood encephalopathy due to thiamine pyrophosphokinase deficiency (OMIM:614458, 1/5)
- TPP1: Childhood-onset autosomal recessive slowly progressive spinocerebellar ataxia (ORPHA:284324, frequent); autosomal recessive spinocerebellar ataxia 7 (OMIM:609270, 1/6)
- TRAPPC11: autosomal recessive limb-girdle muscular dystrophy type R18 (OMIM:615356)
- TREM2 (triggering receptor expressed on myeloid cells 2): Amyotrophic lateral sclerosis (ORPHA:803, frequent)
- TREX1: retinal vasculopathy with cerebral leukoencephalopathy and systemic manifestations (OMIM:192315)
- TRIM37: mulibrey nanism (OMIM:253250)
- TSPOAP1: dystonia 22, juvenile-onset (OMIM:620453, 3/3)
- TTBK2: Spinocerebellar ataxia type 11 (ORPHA:98767, very frequent); spinocerebellar ataxia type 11 (OMIM:604432, 21/21)
- TTC19: mitochondrial complex III deficiency nuclear type 2 (OMIM:615157, 3/4)
- TTN: Autosomal recessive centronuclear myopathy (ORPHA:169186, occasional)
- TTPA: Ataxia with vitamin E deficiency (ORPHA:96, frequent); familial isolated deficiency of vitamin E (OMIM:277460, 1/1)
- TTR: amyloidosis, hereditary systemic 1 (OMIM:105210)
- TUBA4A: spastic ataxia 11, autosomal dominant (OMIM:621226, 16/20)
- TUBB3: Cortical dysgenesis with pontocerebellar hypoplasia due to TUBB3 mutation (ORPHA:300570, occasional)
- TUBB4A: leukodystrophy, hypomyelinating, 6 (OMIM:612438, 11/11)
- TWNK: Autosomal dominant progressive external ophthalmoplegia (ORPHA:254892, occasional); sensory ataxic neuropathy, dysarthria, and ophthalmoparesis (OMIM:607459, 5/8); Sensory ataxic neuropathy-dysarthria-ophthalmoparesis syndrome (ORPHA:70595, frequent); 1 more
- UBA5: spinocerebellar ataxia, autosomal recessive 24 (OMIM:617133, 2/2)
- UBAP1 (ubiquitin associated protein 1): spastic paraplegia 80, autosomal dominant (OMIM:618418, 1/30)
- UBQLN2 (ubiquilin 2): Amyotrophic lateral sclerosis (ORPHA:803, frequent); amyotrophic lateral sclerosis type 15 (OMIM:300857)
- UBTF (upstream binding transcription factor): Childhood-onset motor and cognitive regression syndrome with extrapyramidal movement disorder (ORPHA:500180, very frequent)
- UCHL1: spastic paraplegia 79A, autosomal dominant, with ataxia (OMIM:620221, 9/31)
- UNC13A: Amyotrophic lateral sclerosis (ORPHA:803, frequent); intellectual developmental disorder with seizures and dysmorphic facies (OMIM:621457, 1/1)
- UROC1: Urocanic aciduria (ORPHA:210128, very frequent)
- VAMP1: myasthenic syndrome, congenital, 25, presynaptic (OMIM:618323); spastic ataxia 1 (OMIM:108600)
- VAPB: Amyotrophic lateral sclerosis (ORPHA:803, frequent); amyotrophic lateral sclerosis type 8 (OMIM:608627)
- VCP (valosin containing protein): Autosomal dominant Charcot-Marie-Tooth disease type 2Y (ORPHA:435387, occasional); frontotemporal dementia and/or amyotrophic lateral sclerosis 6 (OMIM:613954); Frontotemporal dementia with motor neuron disease (ORPHA:275872, frequent); 1 more
- VLDLR: cerebellar ataxia, impaired intellectual development, and dysequilibrium syndrome 1 (OMIM:224050, 4/4)
- VPS11 (VPS11 core subunit of CORVET and HOPS complexes): dystonia 32 (OMIM:619637, 1/1)
- VPS13A: Choreoacanthocytosis (ORPHA:2388, occasional); VPS13A-related neurodegenerative disease (OMIM:200150, 1/1)
- VPS13D: Autosomal recessive cerebellar ataxia-movement disorder syndrome (ORPHA:95434, frequent); autosomal recessive cerebellar ataxia-saccadic intrusion syndrome (OMIM:607317, 8/11)
- VPS37D: Williams syndrome (ORPHA:904, occasional)
- VPS41: Autosomal recessive cerebellar ataxia-movement disorder syndrome (ORPHA:95434, frequent); spinocerebellar ataxia, autosomal recessive 29 (OMIM:619389, 6/6)
- VWA3B: spinocerebellar ataxia, autosomal recessive 22 (OMIM:616948)
- WAC: Facial dysmorphism-developmental delay-behavioral abnormalities syndrome due to WAC point mutation (ORPHA:466950, occasional)
- WARS2: neurodevelopmental disorder, mitochondrial, with abnormal movements and lactic acidosis, with or without seizures (OMIM:617710, 2/2)
- WDR11: Kallmann syndrome (ORPHA:478, occasional)
- WDR62: microcephaly 2, primary, autosomal recessive, with or without cortical malformations (OMIM:604317, 1/9)
- WDR73: CAMOS syndrome (ORPHA:83472, frequent)
- WDR81: cerebellar ataxia, impaired intellectual development, and dysequilibrium syndrome 2 (OMIM:610185)
- WFS1: Wolfram syndrome (ORPHA:3463, frequent); Wolfram syndrome 1 (OMIM:222300)
- WIPI2: intellectual developmental disorder with short stature and variable skeletal anomalies (OMIM:618453)
- WWOX: autosomal recessive spinocerebellar ataxia 12 (OMIM:614322, 14/14); Autosomal recessive cerebellar ataxia-epilepsy-intellectual disability syndrome due to WWOX deficiency (ORPHA:284282, very frequent)
- XK: XK-related neurodegenerative disease (OMIM:300842, 10/13)
- XPO1: 2p15p16.1 microdeletion syndrome (ORPHA:261349, occasional)
- XPR1: basal ganglia calcification, idiopathic, 1 (OMIM:213600, 1/8); basal ganglia calcification, idiopathic, 6 (OMIM:616413)
- XRCC1: spinocerebellar ataxia, autosomal recessive 26 (OMIM:617633, 1/1)
- XRCC4: short stature, microcephaly, and endocrine dysfunction (OMIM:616541, 2/2)
- ZBTB11 (zinc finger and BTB domain containing 11): intellectual developmental disorder, autosomal recessive 69 (OMIM:618383)
- ZC4H2: Wieacker-Wolff syndrome, female-restricted (OMIM:301041)
- ZFHX3: spinocerebellar ataxia type 4 (OMIM:600223)
- ZFYVE26: hereditary spastic paraplegia 15 (OMIM:270700); Kjellin syndrome (ORPHA:100996, frequent)
- ZNF592: CAMOS syndrome (ORPHA:83472, frequent)

Genes in whose patients this phenotype was looked for and not seen (7):
- MPV17 (mitochondrial inner membrane protein MPV17): mitochondrial DNA depletion syndrome 6 (hepatocerebral type) (OMIM:256810, 0/1)
- RTN2 (reticulon 2): hereditary spastic paraplegia 12 (OMIM:604805, 0/3)
- REEP2 (receptor accessory protein 2): spastic paraplegia 72b, autosomal recessive (OMIM:620606, 0/4); hereditary spastic paraplegia 72 (OMIM:615625, 0/14)
- MARS1 (methionyl-tRNA synthetase 1): spastic paraplegia 70, autosomal recessive (OMIM:620323, 0/4)
- TMEM63C (transmembrane protein 63C): spastic paraplegia 87, autosomal recessive (OMIM:619966, 0/7)
- MAG : hereditary spastic paraplegia 75 (OMIM:616680, 0/2)
- WASHC5 (WASH complex subunit 5): hereditary spastic paraplegia 8 (OMIM:603563, 0/10)

Further genes annotated to more specific terms (38):
- HMBS (hydroxymethylbilane synthase)
- GRHL3 (grainyhead like transcription factor 3)
- PEX6 (peroxisomal biogenesis factor 6)
- BBS4 (Bardet-Biedl syndrome 4)
- UBB (ubiquitin B)
- TTC8 (tetratricopeptide repeat domain 8)
- CEP290 (centrosomal protein 290)
- IFT172 (intraflagellar transport 172)
- SDCCAG8 (SHH signaling and ciliogenesis regulator SDCCAG8)
- NONO (non-POU domain containing octamer binding)
- ERLIN2 (ER lipid raft associated 2)
- NPHP1 (nephrocystin 1)
- ARL6 (ARF like GTPase 6)
- SEC31A (SEC31 homolog A, COPII component)
- LZTFL1 (leucine zipper transcription factor like 1)
- WDPCP (WD repeat containing planar cell polarity effector)
- AP4E1 (adaptor related protein complex 4 subunit epsilon 1)
- BBS7 (Bardet-Biedl syndrome 7)
- SCAPER (S-phase cyclin A associated protein in the ER)
- BBS1 (Bardet-Biedl syndrome 1)
- GIPC1 (GIPC PDZ domain containing family member 1)
- AP4M1 (adaptor related protein complex 4 subunit mu 1)
- MKKS (MKKS centrosomal shuttling protein)
- BBS12 (Bardet-Biedl syndrome 12)
- CFAP418 (cilia and flagella associated protein 418)
- BBS5 (Bardet-Biedl syndrome 5)
- RAB3GAP2 (RAB3 GTPase activating non-catalytic protein subunit 2)
- AP4S1 (adaptor related protein complex 4 subunit sigma 1)
- BBS9 (Bardet-Biedl syndrome 9)
- IFT74 (intraflagellar transport 74)
- IFT27 (intraflagellar transport 27)
- SCLT1 (sodium channel and clathrin linker 1)
- BBIP1 (BBSome interacting protein 1)
- BBS2 (Bardet-Biedl syndrome 2)
- TRIM32 (tripartite motif containing 32)
- CEP19 (centrosomal protein 19)
- BBS10 (Bardet-Biedl syndrome 10)
- MAG (myelin associated glycoprotein)

Identifier: HP:0001260
Synonyms: Difficulty articulating speech; Dysarthric speech
Parent terms: is a Abnormal speech pattern
Child terms with annotated genes: Spastic dysarthria (26); Pseudobulbar paralysis (23); Nasal dysarthria (35)
